Dupuytren Contracture
Homo sapiens, Harmonizome dataset DisGeNET Gene-Disease Associations

An abnormality of the hand resulting from contracture of the palmar fascia with a fixed flexion deformity of the metacarpophalangeal (MCP) joints and the proximal interphalangeal (PIP) joints. (Human Phenotype Ontology, HP_0005679)

Link: https://www.disgenet.org/browser/0/1/0/C0013312
Set type: disease
Association: gene-disease associations curated from genetic association studies
Measurement: genetic association by data aggregation from genome-wide association and other genetic association studies

Genes (31):
NEDD4 EBF2 ZC3H12D CTNNB1 IL1A DUXA ACTB SFRP4 TP53 CHST6 TGFB1 TIMP2 BOP1 EGF FGF2 KIF5A EIF3E ATL1 RAB31 EGFR TGFA WNT2 EPDR1 ITGA11 FN1
DES IL1B CEP295NL GAPDH DDR2 MMP14
